Disease: congenital myasthenic syndrome 1A
Species: Mus musculus
Database: Alliance of Genome Resources disease annotations
Description: A congenital myasthenic syndrome characterized by predominantly autosomal dominant inheritance of defects in postsynaptic neuromuscular junctions and early-onset progressive muscle weakness that has material basis in mutation in the CHRNA1 gene on chromosome 2q.
Identifier: DOID:0110663
Synonyms: CMS1A; congenital myasthenic syndrome 1A, slow-channel; congenital myasthenic syndrome, postsynaptic slow-channel
Parent terms: is a autosomal dominant disease; is a congenital myasthenic syndrome
Evidence codes: IEA electronic annotation

Associated genes (2):
- Cast (calpastatin): implicated via orthology, IEA based on CAST (Hsa)
- Chrna1 (cholinergic receptor nicotinic alpha 1 subunit): implicated via orthology, IEA based on CHRNA1 (Hsa)
